# uterus(WBbt:0006760)

Organism: Caenorhabditis elegans
Source: WormEnrichr library Anatomic Associations WormBase 2018
Set type: genes associated with an anatomical structure

Genes (161):
wrt-5 C33A11.2 alg-2 teg-1 msp-77 msp-60 smf-1 fos-1 sup-28 fln-1 ins-17 cyn-4 sup-21 nas-9 msp-32 msp-65 msp-62 clh-3 sup-7 rund-1 sup-34 vha-7 msp-31 dhs-21 ubq-2
ins-15 inx-5 msp-38 ins-8 pan-1 rga-2 msp-79 nck-1 msp-45 crt-1 sup-24 unc-78 num-1 ins-34 rnf-121 msp-74 ifb-1 glb-12 msp-70 vang-1 msp-42 sup-5 msp-76 dgn-1 msp-142
apl-1 unc-62 msp-57 ddx-23 msp-78 lin-26 jun-1 msp-40 msp-61 rin-1 doxa-1 msp-41 msp-72 daf-12 mir-52 msp-51 ceh-63 R12C12.6 riok-1 msp-71 unc-14 sqv-1 tat-2 msp-113 pat-12
hgrs-1 vab-19 mig-10 par-3 ceh-39 gsr-1 msp-46 sup-29 msp-10 evl-20 msp-33 ZK632.12 ins-39 arf-1 mir-84 puf-9 msp-55 tat-4 hut-1 msp-81 homt-1 msp-56 lit-1 msp-3 dna-2
inx-9 msp-52 prkl-1 cpl-1 dsh-1 toca-2 sqv-4 toh-1 msp-53 vha-6 msp-24 msp-48 frk-1 sqv-5 msp-50 tdc-1 msp-152 elo-2 msp-47 ins-6 alg-1 msp-36 sup-33 msp-63 unc-60
daf-28 ncr-1 pat-3 ins-7 crb-3 snr-5 ngat-1 inx-11 ufm-1 mir-237 msp-64 msp-29 inx-10 msp-59 pas-5 ifa-1 msp-58 mir-1022 msp-37 pak-1 msp-49 osm-11 nsf-1 msp-54 dre-1
nid-1 mir-53 vrk-1 baz-2 ins-36 asp-3 rme-8 unc-50 daf-18 mcm-2 msp-19
